Gene-disease associations from all sources, text mining included, DisGeNET
Organism: Homo sapiens
Each line gives the genes, then the name.

CARD9 -> Tinea profunda (disorder)
IFNA2, RNR1 -> Tinnitus of Vascular Origin
IFNA2, RNR1 -> Tinnitus, Clicking
IFNA2, RNR1 -> Tinnitus, Leudet
IFNA2, RNR1 -> Tinnitus, Objective
IFNA2, RNR1 -> Tinnitus, Spontaneous Oto-Acoustic Emission
IFNA2, RNR1 -> Tinnitus, Subjective
IFNA2, RNR1 -> Tinnitus, Tensor Palatini Induced
IFNA2, RNR1 -> Tinnitus, Tensor Tympani Induced
ACHE -> Tired
CYP19A1, EGR1, CCL5 -> Tissue Adhesions
TRPV4 -> Tissue Pain
MB -> Tissue anoxia
IFRD1, KCNC3, MAG, KIF1C, CACNA1A -> Titubation
C1GALT1C1, C1GALT1, B3GLCT, IGAN1 -> Tn Syndrome
OPN1SW, NARS1, NGF, SPNS1 -> Tocophobia
MYH7 -> Toe extensor amyotrophy
FLNB -> Tombstone-shaped proximal phalanges
MSX2 -> Tongue Diseases
PRRX1, GLI1, WNT1 -> Tongue absent
KRT14 -> Tongue biting
PPM1F -> Tongue pigmentation
MCL1 -> Tongue symptoms
ACVRL1, ENG -> Tongue telangiectasia
BRAF, FOXG1, PIGQ, MAGEL2, KIF15 -> Tongue thrusting
BRAF, FOXG1, KIF15 -> Tongue thrusting when swallowing, abnormal persistence beyond early childhood
MPZ -> Tonic Pupil
ADA, IL2RG, DCLRE1C -> Tonsil absent
APC -> Tonsillar Neoplasms
PAX9 -> Tooth Agenesis, Selective, 3
ZNF22 -> Tooth Agenesis, Selective, 5
LTBP3 -> Tooth Agenesis, Selective, 6
CACNA1S, NOL11, FOXP1, ARHGAP15, WNT10A -> Tooth Agenesis, Selective, With Orofacial Cleft
EDA -> Tooth Agenesis, Selective, X-Linked, 1
PTH1R -> Tooth Ankylosis
RHOA, GJB1, GDAP1, FGD4 -> Tooth Diseases
LGALS3 -> Tooth Infection
ATP1A3, HUWE1, SBDS, TSPEAR-AS1, TSPEAR -> Tooth absent
LRP6, BCL2L14 -> Tooth agenesis
CACNA1S, NOL11, FOXP1, ARHGAP15, WNT10A -> Tooth development and eruption disorder
